Organism: Homo sapiens
Source: Enrichr library PFOCR Pathways 2023
Set type: genes read from a pathway figure of a published paper
Resource: https://pfocr.wikipathways.org/

Genes (11):
- PRLR (prolactin receptor)
- GHR (growth hormone receptor)
- OXTR (oxytocin receptor)
- GRPR (gastrin releasing peptide receptor)
- BDKRB2 (bradykinin receptor B2)
- LTB4R (leukotriene B4 receptor)
- GRIN2D (glutamate ionotropic receptor NMDA type subunit 2D)
- MLNR (motilin receptor)
- SSTR2 (somatostatin receptor 2)
- GRM5 (glutamate metabotropic receptor 5)
- CALCR (calcitonin receptor)

Set: PMC4524600 F6
Study: PMC4524600
